Rest
Rattus norvegicus, miEAA, TransmiR Transcription factors precursor

microRNAs (6):
rno-mir-124-3, rno-mir-137, rno-mir-153, rno-mir-204, rno-mir-29c-1, rno-mir-7b
